# Increased Interleukin-13 Secretion MP:0008672

Organism: Mus musculus
Source: Enrichr library MGI Mammalian Phenotype Level 4 2024
Set type: genes associated with a phenotype
Resource: http://www.informatics.jax.org/

Genes (23):
- Atf3 (activating transcription factor 3)
- Cd300a (CD300A molecule)
- Cd300lf (CD300 molecule like family member F)
- Cish (cytokine inducible SH2-containing protein)
- Dusp4 (dual specificity phosphatase 4)
- Fbn1 (fibrillin 1)
- Rgs16 (regulator of G-protein signaling 16)
- Gpr84 (G protein-coupled receptor 84)
- Havcr1 (hepatitis A virus cellular receptor 1)
- Il17b (interleukin 17B)
- Il4 (interleukin 4)
- Lpar2 (lysophosphatidic acid receptor 2)
- Mefv (Mediterranean fever)
- Mmp9 (matrix metallopeptidase 9)
- Muc2 (mucin 2)
- Pou2af1 (POU domain, class 2, associating factor 1)
- Rad50 (RAD50 double strand break repair protein)
- Retnlb (resistin like beta)
- Sirt7 (sirtuin 7)
- Socs4 (suppressor of cytokine signaling 4)
- Tnfrsf21 (tumor necrosis factor receptor superfamily, member 21)
- Tnfsf13 (tumor necrosis factor (ligand) superfamily, member 13)
- Tslp (thymic stromal lymphopoietin)
